Gene list: multiprotein
Species: Homo sapiens
Database: Harmonizome dataset GeneRIF Biological Term Annotations
Set type: biological term
Association: gene-biological term associations from literature-supported statements describing functions of genes
Measurement: association by literature curation

Genes (100):
- RACK1 (receptor for activated C kinase 1)
- APLF (aprataxin and PNKP like factor)
- VPS72 (vacuolar protein sorting 72 homolog)
- PRKCZ (protein kinase C zeta)
- DAPK1 (death associated protein kinase 1)
- NF1 (neurofibromin 1)
- EDF1 (endothelial differentiation related factor 1)
- LRP8 (LDL receptor related protein 8)
- PRMT5 (protein arginine methyltransferase 5)
- CHD4 (chromodomain helicase DNA binding protein 4)
- PKP3 (plakophilin 3)
- DLG4 (discs large MAGUK scaffold protein 4)
- POLA1 (DNA polymerase alpha 1, catalytic subunit)
- SRA1 (steroid receptor RNA activator 1)
- OFD1 (OFD1 centriole and centriolar satellite protein)
- PTCRA (pre T cell antigen receptor alpha)
- USB1 (U6 snRNA biogenesis phosphodiesterase 1)
- SKIC2 (SKI2 subunit of superkiller complex)
- PCNA (proliferating cell nuclear antigen)
- SNORD3A (small nucleolar RNA, C/D box 3A)
- MAVS (mitochondrial antiviral signaling protein)
- VCP (valosin containing protein)
- CDC45 (cell division cycle 45)
- KMT2A (lysine methyltransferase 2A)
- SMARCA4 (SWI/SNF related BAF chromatin remodeling complex subunit ATPase 4)
- MAPK1 (mitogen-activated protein kinase 1)
- PKD2 (polycystin 2, transient receptor potential cation channel)
- GRIN1 (glutamate ionotropic receptor NMDA type subunit 1)
- UNC119 (unc-119 lipid binding chaperone)
- MTOR (mechanistic target of rapamycin kinase)
- HBG1 (hemoglobin subunit gamma 1)
- SSH1 (slingshot protein phosphatase 1)
- WIPF1 (WAS/WASL interacting protein family member 1)
- CD2AP (CD2 associated protein)
- IPCEF1 (interaction protein for cytohesin exchange factors 1)
- TARDBP (TAR DNA binding protein)
- GABPB1 (GA binding protein transcription factor subunit beta 1)
- KLF4 (KLF transcription factor 4)
- HJV (hemojuvelin BMP co-receptor)
- AJUBA (ajuba LIM protein)
- TRIM27 (tripartite motif containing 27)
- CBX1 (chromobox 1)
- EIF4A3 (eukaryotic translation initiation factor 4A3)
- KAT2B (lysine acetyltransferase 2B)
- MAGOH (mago homolog, exon junction complex subunit)
- HMGB1 (high mobility group box 1)
- PIK3R1 (phosphoinositide-3-kinase regulatory subunit 1)
- SUGT1 (SGT1 assembly cochaperone of MIS12 kinetochore complex)
- TNRC6A (trinucleotide repeat containing adaptor 6A)
- TAMALIN (trafficking regulator and scaffold protein tamalin)
- CYTH2 (cytohesin 2)
- STAT3 (signal transducer and activator of transcription 3)
- RPA1 (replication protein A1)
- CFL1 (cofilin 1)
- RAC1 (Rac family small GTPase 1)
- XRCC5 (X-ray repair cross complementing 5)
- IVL (involucrin)
- POU2F1 (POU class 2 homeobox 1)
- CNKSR3 (CNKSR family member 3)
- PPRC1 (PPARG related coactivator 1)
- PRKN (parkin RBR E3 ubiquitin protein ligase)
- CFTR (CF transmembrane conductance regulator)
- GATA1 (GATA binding protein 1)
- BAZ1B (bromodomain adjacent to zinc finger domain 1B)
- FOSL1 (FOS like 1, AP-1 transcription factor subunit)
- ALOX5 (arachidonate 5-lipoxygenase)
- LIMK1 (LIM domain kinase 1)
- MPHOSPH6 (M-phase phosphoprotein 6)
- DERL2 (derlin 2)
- MPP3 (MAGUK p55 scaffold protein 3)
- PKD1 (polycystin 1, transient receptor potential channel interacting)
- SKP1 (S-phase kinase associated protein 1)
- WASHC2C (WASH complex subunit 2C)
- PPARD (peroxisome proliferator activated receptor delta)
- MORF4L1 (mortality factor 4 like 1)
- NHERF1 (NHERF family PDZ scaffold protein 1)
- KAT5 (lysine acetyltransferase 5)
- NOP16 (NOP16 nucleolar protein)
- MCC (MCC regulator of Wnt signaling pathway)
- HCFC1 (host cell factor C1)
- HDAC6 (histone deacetylase 6)
- CHRM3 (cholinergic receptor muscarinic 3)
- SH3KBP1 (SH3 domain containing kinase binding protein 1)
- SRCAP (Snf2 related CREBBP activator protein)
- DLG1 (discs large MAGUK scaffold protein 1)
- PLAUR (plasminogen activator, urokinase receptor)
- CADM1 (cell adhesion molecule 1)
- DROSHA (drosha ribonuclease III)
- MIS12 (MIS12 kinetochore complex component)
- DDB1 (damage specific DNA binding protein 1)
- TRRAP (transformation/transcription domain associated protein)
- FANCG (FA complementation group G)
- DOCK1 (dedicator of cytokinesis 1)
- WASHC1 (WASH complex subunit 1)
- ZFYVE26 (zinc finger FYVE-type containing 26)
- BAG3 (BAG cochaperone 3)
- HIF1A (hypoxia inducible factor 1 subunit alpha)
- RBM8A (RNA binding motif protein 8A)
- TRAPPC2 (trafficking protein particle complex subunit 2)
- EZR (ezrin)
